Set: Donohue Syndrome
Species: Homo sapiens
Database: Harmonizome dataset DisGeNET Gene-Disease Associations
Description: OMIM mapping confirmed by DO. [SN]. (Human Disease Ontology, DOID_0050470)
Link: https://www.disgenet.org/browser/0/1/0/C0265344
Set type: disease
Association: gene-disease associations curated from genetic association studies
Measurement: genetic association by data aggregation from genome-wide association and other genetic association studies

Genes (15):
ATL1 AURKA AURKB BCL11B EGF EGFR FN1 GCG IAPP IGF1 INSR LEP NT5C2 PYY ROS1
